Organism: Macaca mulatta
Source: Gene Ontology annotations
Aspect: molecular function
Evidence codes: IBA biological aspect of ancestor; IEA electronic annotation

Genes annotated directly (2):
- PGBD5 (piggyBac transposable element derived 5): enables, IBA; IEA
- THAP9 (THAP domain containing 9): enables, IBA; IEA

GO term: transposase activity
Catalysis of the transposition of transposable elements or transposons. Transposases are involved in recombination required for transposition and are site-specific for the transposon/transposable element.
Identifier: GO:0004803
Parent terms: is a catalytic activity, acting on DNA
